Organism: Mus musculus
Source: Gene Ontology annotations
Aspect: biological process
Evidence codes: IMP mutant phenotype

Genes annotated directly (2):
- Rc3h1 (RING CCCH (C3H) domains 1): involved in, IMP PMID:18172933
- Foxj1 (forkhead box J1): involved in, IMP PMID:16002694

GO term: negative regulation of germinal center formation
Any process that stops, prevents, or reduces the frequency, rate, or extent of germinal center formation.
Identifier: GO:0002635
Synonyms: down regulation of germinal center formation; down-regulation of germinal center formation; downregulation of germinal center formation
Parent terms: is a regulation of germinal center formation; is a negative regulation of adaptive immune response based on somatic recombination of immune receptors built from immunoglobulin superfamily domains; is a negative regulation of developmental process
Regulates: negatively regulates germinal center formation
